microRNA set: diacylglycerol diphosphate phosphatase activity (GO:0000810)
Species: Mus musculus
Database: miEAA, GO Annotations indirect mature

microRNAs (2):
- mmu-miR-324-3p
- mmu-miR-340-5p
